Organism: Homo sapiens
Source: KEA3, STRING.bind library
Content: physical partners from STRING

Interacting proteins (87):
- ULK4 (unc-51 like kinase 4)
- STK32A (serine/threonine kinase 32A)
- AKAP5 (A-kinase anchoring protein 5)
- CCL11 (C-C motif chemokine ligand 11)
- PHLPP2 (PH domain and leucine rich repeat protein phosphatase 2)
- PRKAR2B (protein kinase cAMP-dependent type II regulatory subunit beta)
- NCAPD2 (non-SMC condensin I complex subunit D2)
- CSNK1E (casein kinase 1 epsilon)
- PRKAA1 (protein kinase AMP-activated catalytic subunit alpha 1)
- GLI1 (GLI family zinc finger 1)
- YWHAB (tyrosine 3-monooxygenase/tryptophan 5-monooxygenase activation protein beta)
- STK36 (serine/threonine kinase 36)
- GSK3B (glycogen synthase kinase 3 beta)
- PRKACB (protein kinase cAMP-activated catalytic subunit beta)
- PRKACA (protein kinase cAMP-activated catalytic subunit alpha)
- PRKCE (protein kinase C epsilon)
- GLI2 (GLI family zinc finger 2)
- PASK (PAS domain containing serine/threonine kinase)
- NFKB1 (nuclear factor kappa B subunit 1)
- EZR (ezrin)
- SGK2 (serum/glucocorticoid regulated kinase 2)
- RPS27A (ribosomal protein S27a)
- NHERF1 (NHERF family PDZ scaffold protein 1)
- ADCY5 (adenylate cyclase 5)
- GSK3A (glycogen synthase kinase 3 alpha)
- PRKAR1A (protein kinase cAMP-dependent type I regulatory subunit alpha)
- ADCY1 (adenylate cyclase 1)
- CSNK1A1 (casein kinase 1 alpha 1)
- AKAP8 (A-kinase anchoring protein 8)
- ADRB2 (adrenoceptor beta 2)
- NF1 (neurofibromin 1)
- YWHAQ (tyrosine 3-monooxygenase/tryptophan 5-monooxygenase activation protein theta)
- SGK1 (serum/glucocorticoid regulated kinase 1)
- CSNK1G2 (casein kinase 1 gamma 2)
- ADCY7 (adenylate cyclase 7)
- CSNK1G3 (casein kinase 1 gamma 3)
- AKAP10 (A-kinase anchoring protein 10)
- PPP2R1A (protein phosphatase 2 scaffold subunit Aalpha)
- CCL4 (C-C motif chemokine ligand 4)
- YWHAE (tyrosine 3-monooxygenase/tryptophan 5-monooxygenase activation protein epsilon)
- ADCY3 (adenylate cyclase 3)
- PRKAR1B (protein kinase cAMP-dependent type I regulatory subunit beta)
- AGT (angiotensinogen)
- RELA (RELA proto-oncogene, NF-kB subunit)
- CSNK1D (casein kinase 1 delta)
- ADCY4 (adenylate cyclase 4)
- EDN1 (endothelin 1)
- IQGAP1 (IQ motif containing GTPase activating protein 1)
- PPP2R5D (protein phosphatase 2 regulatory subunit B'delta)
- ADCY8 (adenylate cyclase 8)
- AKAP13 (A-kinase anchoring protein 13)
- PRKAR2A (protein kinase cAMP-dependent type II regulatory subunit alpha)
- YWHAZ (tyrosine 3-monooxygenase/tryptophan 5-monooxygenase activation protein zeta)
- GLI3 (GLI family zinc finger 3)
- AKAP9 (A-kinase anchoring protein 9)
- SGK3 (serum/glucocorticoid regulated kinase family member 3)
- ADCY9 (adenylate cyclase 9)
- CNBD2 (cyclic nucleotide binding domain containing 2)
- PPP1CA (protein phosphatase 1 catalytic subunit alpha)
- PKN1 (protein kinase N1)
- YWHAG (tyrosine 3-monooxygenase/tryptophan 5-monooxygenase activation protein gamma)
- GNB1 (G protein subunit beta 1)
- RPS6KB1 (ribosomal protein S6 kinase B1)
- ADCY6 (adenylate cyclase 6)
- PRKAA2 (protein kinase AMP-activated catalytic subunit alpha 2)
- CFTR (CF transmembrane conductance regulator)
- STK32B (serine/threonine kinase 32B)
- CSNK1G1 (casein kinase 1 gamma 1)
- PRKAG3 (protein kinase AMP-activated non-catalytic subunit gamma 3)
- IQCB1 (IQ motif containing B1)
- GNGT1 (G protein subunit gamma transducin 1)
- F2 (coagulation factor II, thrombin)
- NR3C1 (nuclear receptor subfamily 3 group C member 1)
- NEK2 (NIMA related kinase 2)
- YWHAH (tyrosine 3-monooxygenase/tryptophan 5-monooxygenase activation protein eta)
- CXCL12 (C-X-C motif chemokine ligand 12)
- AKAP1 (A-kinase anchoring protein 1)
- ADCY10 (adenylate cyclase 10)
- LRRK2 (leucine rich repeat kinase 2)
- ADCY2 (adenylate cyclase 2)
- CSNK1A1L (casein kinase 1 alpha 1 like)
- A1BG-AS1 (A1BG antisense RNA 1)
- PSEN1 (presenilin 1)
- PRKAG1 (protein kinase AMP-activated non-catalytic subunit gamma 1)
- STK32C (serine/threonine kinase 32C)
- ROBO2 (roundabout guidance receptor 2)
- RPS6KB2 (ribosomal protein S6 kinase B2)

Kinase: PRKACG (protein kinase cAMP-activated catalytic subunit gamma)
